Organism: Homo sapiens
Source: DisGeNET, all sources
Class: Disease or Syndrome

Score 0.3 or more (8):
LMNA, PPARG, PLIN1, CAV1, LIPE, CIDEC, ADRA2A, AKT2

Score 0.1 to 0.3 (1):
- ZMPSTE24 (zinc metallopeptidase STE24)

Score below 0.1, mostly text-mined (19):
SREBF1, LEP, AGPAT2, AGL, GZMH, GZMB, HNF4A, LBR, LMNB1, LPL, RARB, SUMO1, WRN, RAB7A, ADIPOQ, RECQL5, BSCL2, LMNB2, CAVIN1

Disease: Familial partial lipodystrophy
UMLS: C0271694
